Organism: Homo sapiens
Source: Enrichr library GTEx Tissues V8 2023
Set type: genes expressed above or below average in a tissue or tissue sample
Resource: https://gtexportal.org/home/

Up-regulated or higher (100):
ACBD7, ACSBG1, ADCYAP1R1, ADORA2A, AHCYL1, ALDH7A1, ANKRD34B, ANO3, AQP4, ATP1B2, BAALC, BCAN, CABLES1, CACNG4, CDH20, CHAT, CORT, CPE, CRB2, CSAG1, CYP46A1, DACT2, DDAH1, DLX6, DRC11,
DRD1, ENHO, ETNPPL, FAM171B, GABRA2, GABRB1, GABRG1, GAREM2, GLUD1, GNG7, GPC5, GPR143, GPR37L1, GPR88, GRM3, HEPACAM, HHIPL1, HPCA, HS3ST5, IL17D, KCNH4, KCNK18, KCTD17, LGI1, LIX1,
LRP4, LRRC10B, LRTM2, LYPD1, MAPK4, MC4R, MEGF10, METRN, MLC1, MRO, MT3, NDP, NKAIN3, NPAS3, NR2E1, NTRK2, NTSR2, ONECUT2, PCP4, PDE1B, PITPNC1, PON2, POU3F4, PPP1R1B, PPP3CA,
PSD2, PTPN5, PTPRZ1, RANBP3L, RASD2, RGS14, RGS20, RGS9, RLBP1, SCN4B, SFXN5, SIX3, SLC1A2, SLC1A3, SLC25A18, SLC25A23, SLCO1C1, SNN, SOX2, STON2, SYNDIG1L, TNIK, TP53BP2, TRIL, TTYH1

Gene set: Brain - Caudate (Basal Ganglia) Female 60-69
